Synaptic term: postsynaptic Golgi apparatus
Species: Homo sapiens
Database: SynGO expert annotations, shown on human orthologs
Identifier: GO:0150051
Parent terms: under postsynapse

Genes annotated directly (4):
- LMAN1 (lectin, mannose binding 1): (Cultured neurons, Antibody, Super resolution) PMID 33239744
- MAPK10 (mitogen-activated protein kinase 10): (Cultured neurons, Non-neuronal tissue, Over-expression, Confocal, Western blot, Biochemical fractionation) PMID 23838184
- TGOLN2 (trans-golgi network protein 2): (Cultured neurons, Antibody, Super resolution) PMID 33239744
- ZDHHC17 (zDHHC palmitoyltransferase 17): (Intact tissue, Antibody, Electron Microscopy) PMID 15603740
